GO term: catalase activity
Species: Candida albicans SC5314
Database: Gene Ontology annotations
Description: Catalysis of the reaction: 2 H2O2 = O2 + 2 H2O.
Identifier: GO:0004096
Synonyms: catalase reaction
Parent terms: is a peroxidase activity
Aspect: molecular function
Evidence codes: IBA biological aspect of ancestor; IDA direct assay; IMP mutant phenotype; ISS sequence or structural similarity

Genes annotated directly (1):
- CAT1 (catalase A): enables, IDA PMID:9573075; IMP PMID:12906099; ISS PMID:10529105; IBA
